# Leukemia_Hattori07_26genes

Organism: Homo sapiens
Source: GeneSigDB
Tissue: Leukemia
Study organism: Human
Platform: affy_U133A
Source paper: PMID 17420285, Table11

Table 1. The list of positive hits from the shRNA screen sorted by their known cellular functions The positive colonies that have been confirmed by the “liquid culturing assay” (details in “Materials and methods” and Table S2) are indicated. Positive hits indicates the number of positive colonies matching the same gene; N/A  not available (has not been tested); DED  death effector domain; and ARSACS  autosomal recessive spastic ataxia of Charlevoix-Saguenay.

Genes (22):
NID2, HIF1A, UBE2D3, AUP1, NCK1, NCKAP1, STIM1, CTSK, ALG5, DEDD, BDH2, IL1RN, CHD1, TRPC6, C1QBP, PRDX3, SFPQ, TMBIM1, CREG1, MCC, STK39, SACS
